# Jalili syndrome

Organism: Xenopus laevis
Source: Alliance of Genome Resources disease annotations
Evidence codes: IEA electronic annotation

A syndrome characterized by amelogenesis imperfecta and cone-rod retinal dystrophy that has material basis in homozygous or compound heterozygous mutation in CNNM4 on chromosome 2q11.2.

Associated genes (2):
- cnnm4.S (cyclin and CBS domain divalent metal cation transport mediator 4 S homeolog): implicated via orthology, IEA based on CNNM4 (Hsa)
- cnnm4.L (cyclin and CBS domain divalent metal cation transport mediator 4 L homeolog): implicated via orthology, IEA based on CNNM4 (Hsa)

Identifier: DOID:0111404
Synonyms: cone rod dystrophy-amelogenesis imperfecta; cone rod dystrophy-amelogenesis imperfecta syndrome; cone-rod dystrophy and amelogenesis imperfecta
Parent terms: is a cone-rod dystrophy; is a autosomal recessive disease; is a retinitis pigmentosa; is a amelogenesis imperfecta; is a syndrome
